GO term: kinesin complex
Species: Saccharomyces cerevisiae S288C
Database: Gene Ontology annotations
Description: Any complex that includes a dimer of molecules from the kinesin superfamily, a group of related proteins that contain an extended region of predicted alpha-helical coiled coil in the main chain that likely produces dimerization. The native complexes of several kinesin family members have also been shown to contain additional peptides, often designated light chains as all of the noncatalytic subunits that are currently known are smaller than the chain that contains the motor unit. Kinesin complexes generally possess a force-generating enzymatic activity, or motor, which converts the free energy of the gamma phosphate bond of ATP into mechanical work.
Identifier: GO:0005871
Parent terms: is a microtubule associated complex
Aspect: cellular component
Evidence codes: IBA biological aspect of ancestor; IDA direct assay; TAS traceable author statement

Genes annotated directly (6):
- KIP2 (Kip2p): part of, TAS PMID:9153752; IBA
- SMY1 (Smy1p): part of, IBA
- VIK1 (Vik1p): part of, IDA PMID:10087265
- KIP1 (Kip1p): part of, TAS PMID:9153752
- KIP3 (tubulin-dependent ATPase KIP3): part of, TAS PMID:9153752; IBA
- CIK1 (Cik1p): part of, IDA PMID:10087265
